Water Stress
Homo sapiens, DisGeNET, all sources

UMLS: C1136135
Class: Disease or Syndrome

Score 0.3 or more (1):
AVP

Score below 0.1, mostly text-mined (16):
PAEP, APRT, CAT, LPAR1, ELAVL2, ERF, GLB1, GSR, MFAP1, MYB, OAT, SOD1, TXN, XK, NLRP1, TPSG1
